# ETHYNODIOL DIACETATE

Organism: Homo sapiens
Source: Probes & Drugs

Targets (11):
- PDE4A (phosphodiesterase 4A): biochemical pActivity 5.51
- CHRM1 (cholinergic receptor muscarinic 1): cellular pActivity 5.2
- ESR1 (estrogen receptor 1): agonist; biochemical pActivity 5.0
- PGR (progesterone receptor): agonist; biochemical pActivity 7.89; drug target
- AR (androgen receptor): biochemical pActivity 6.23
- MAOA (monoamine oxidase A): cellular pActivity 5.37
- SLC6A2 (solute carrier family 6 member 2): biochemical pActivity 4.69
- ABCB11 (ATP binding cassette subfamily B member 11): biochemical pActivity 4.21
- RORC (RAR related orphan receptor C): biochemical pActivity 4.8
- ADRA1A (adrenoceptor alpha 1A): cellular pActivity 4.81
- ADORA3 (adenosine A3 receptor): biochemical pActivity 5.54
